Transcription factor: ZNF556 (zinc finger protein 556)
Species: Homo sapiens
Database: ChEA3 tissue library, skin
Content: genes co-expressed with the factor in samples of this tissue

Co-expressed genes (300):
CA5A C5AR2 SAG TSLIG3C RP11-307A17.2 ZBTB8B FCAR NPFFR1 MORN3 ZNF665 ZNF713 ZNF793 PRR19 KIR3DX1 CRX CTD-2521M24.4 TCF23 CTRC FRRS1L ZNF382 ACBD7 MRPS17P1 MEFV ZNF383 SCIMP
HAMP ZNF554 GEMIN6 NCMAP MPLKIP RP11-286N22.8 HCAR1 CATSPERG AP4S1 WDR31 DACT3 CEACAM22P SLC26A8 FAM221A RASGRP3 RP11-586D19.1 RP5-1000K24.2 SLC35E3 ATP1A4 AC073065.3 SPIB SLC28A2 TRIM73 PDZD7 ZNF774
CHRNA7 NLRP12 ZBTB8A PTGES3L PPP5D1P TMEM213 CYP1A2 PSPN FBXL18 SMIM31 ABHD1 MYT1L CFAP92 PDE4C CCDC198 PTCHD1 ADGRD2 FAM227A ZNF674 C2orf81 SSTR2 KIF6 NIBAN3 ZNF829 MCF2L2
RP11-169L17.3 RBM22P2 TERB1 CTC-281F24.3 KLB ASB18 A1BG MOBP CHST6 C2orf92 ZNF785 LRRC57 CDC20B EYS BCL2L15 IL12RB1 METTL2B TMEM236 NMNAT1 TMEM266 CLNK RP11-44F14.1 NKAP CTCFL NUGGC
PKD1L2 AC016712.1 USHBP1 SLC36A2 P2RX5-TAX1BP3 RIMS2 IZUMO2 PLEKHD1 MTFMT AC110926.4 SVOP BEND2 ZNF169 YWHAQP5 FFAR4 AP006285.1 AP006285.2 SLC19A3 F2RL3 GTF2IRD2 OR51E2 OLA1P2 ZNF766 RHBG C4orf36
LRRD1 SULT2A1 SLC52A1 KCNG4 SLC11A1 OLA1P3 LRRC74B ZNF844 RP11-153M7.3 FAM9C SYT5 KCNA7 GFI1B ST18 RPS6KA5 RP11-15G8.1 RP11-77H9.1 PDCD6IPP2 WNT9B CFAP97D1 AC156455.2 TPTE2P2 BCL2L14 GALR1 CMB9-22P13.1
KCNK3 DIRAS2 DGKB TLCD2 GLIPR1L2 ART4 STMND1 TMEM78 SPMIP5 HINFP LINC03042 ADAM29 ZDHHC24 RP11-58E21.1 CABP4 ZNF716 SV2C ZKSCAN3 TOGARAM2 CIBAR1P2 TMC2 TMEM192 SPIRE2 MSANTD1 ZNF620
UNC13C DHODH SCN3B ZIM3 SPATA6L DAND5 MTCO1P25 PABIR3 RPLP0P2 HMGB1P8 AGXT HYPK SPACA6 SLC60A2 TMEM105 TRIM58 HAP1 CLN3 RP4-701O16.5 LRTOMT ADH4 LINC02898 STRC LDHAL6CP RP11-804M7.1
C5AR1 SLC14A2 CTB-134H23.3 CYP3A43 IYD FCRL2 GPR82 RPS6P20 LAIR1 CFAP74 RGR ABCC6 TTC16 CREG2 GRM6 PDE6A ZNF891 ANKRD62 BCAS4 MGAT4C RP11-346I3.2 ZNF835 ZNF726 VSIG1 RP11-566K19.12
RP11-153I24.5 SEPTIN14 SLC13A5 TMEM145 RP11-583F2.1 ZNF396 MRO CAPS RP11-1016B18.1 COL28A1 EFCAB12 LGSN RP11-617J18.1 ZNF843 AC009967.3 ZNF19 HTRA4 GABRG3 EFCAB3 SLC5A5 BNIP3P28 DFFB RP11-124D2.7 CRYBB2P1 AC111200.2
DRAXIN CCDC62 AC008132.13 ZNF660 AGBL4 HMGB1P39 NEK5 PRAM1 CACNG8 CATSPERB DNAJC5B ARL11 MAPT CDH7 ZNF8 RP11-624J6.2 SCAI ZBTB25 OPA3 WDR97 FAM186A ABCB9 KCTD19 MAST1 FAM74A4
HDIP1 SLC19A4P ZNF101 IZUMO1 RP5-961K14.2 EFCAB11 KLHL33 CD300LG ADGRG2 RP11-111M22.2 ORAI2 PTGR2 AARD TLCD3B LY9 NDST3 SLC27A5 AKAP5 PRR27 CDKL5 RP11-270M14.1 TMEM130 GOLGA6L22 ABHD18 UPB1
